# abnormal cutaneous/subcutaneous mechanoreceptor morphology

Organism: Mus musculus
Source: Mouse Genome Informatics, Mammalian Phenotype annotations of single-gene genotypes

any structural anomaly of the neuronal receptors that respond to mechanical pressure or distortion in the skin

Genes whose perturbation gives this phenotype (2):
- Ntf3 (neurotrophin 3): Ntf3<tm1Mpin>/Ntf3<+> PMID:8789944
- Camk2a (calcium/calmodulin-dependent protein kinase II alpha): Camk2a<tm2Sva>/Camk2a<tm2Sva> PMID:16875841

Further genes annotated to more specific terms (3):
- Etv1 (ets variant 1)
- Etv4 (ets variant 4)
- Ntrk2 (neurotrophic tyrosine kinase, receptor, type 2)

Identifier: MP:0000973
Parent terms: is a abnormal mechanoreceptor morphology
Child terms with annotated genes: abnormal hair-down neuron morphology (1); abnormal Merkel's receptor morphology (1); abnormal pacinian corpuscle morphology (2)
